Gene set: digestive system duct
Species: Danio rerio
Database: FishEnrichr library Phenotype GeneRIF Predicted zscore
Set type: genes predicted for the term from their co-expression with genes already linked to it

Genes (84):
- adgrg6 (adhesion G protein-coupled receptor G6)
- agt (angiotensinogen)
- angptl2b (angiopoietin like 2b)
- aqp3a (aquaporin 3a)
- atoh1a (atonal bHLH transcription factor 1a)
- bmp2a (bone morphogenetic protein 2a)
- cav1 (caveolin 1)
- cd2ap (CD2 associated protein)
- cdo1 (cysteine dioxygenase, type I)
- cdon (cell adhesion associated, oncogene regulated)
- cldn15lb (claudin 15-like b)
- cldnb (claudin b)
- cobl (cordon-bleu WH2 repeat protein)
- col12a1b (collagen, type XII, alpha 1b)
- col18a1a (collagen type XVIII alpha 1 chain a)
- col1a1a (collagen, type I, alpha 1a)
- col1a1b (collagen, type I, alpha 1b)
- creb3l2 (cAMP responsive element binding protein 3 like 2)
- dhrs9 (dehydrogenase/reductase 9)
- dio1 (iodothyronine deiodinase 1)
- dlx3b (distal-less homeobox 3b)
- enc3 (ectodermal-neural cortex 3)
- ephb4b (eph receptor B4b)
- erbb2 (erb-b2 receptor tyrosine kinase 2)
- erbb3a (erb-b2 receptor tyrosine kinase 3a)
- erbb3b (erb-b2 receptor tyrosine kinase 3b)
- f10 (coagulation factor X)
- fgf10b (fibroblast growth factor 10b)
- fgfr2 (fibroblast growth factor receptor 2)
- foxa2 (forkhead box A2)
- furina (furin, paired basic amino acid cleaving enzyme a)
- fzd2 (frizzled class receptor 2)
- gfi1aa (growth factor independent 1A transcription repressor a)
- gli2a (GLI family zinc finger 2a)
- gna12a (G protein subunit alpha 12a)
- gpx4a (glutathione peroxidase 4a)
- hsd17b4 (hydroxysteroid 17-beta dehydrogenase 4)
- ihha (Indian hedgehog signaling molecule a)
- itga6b (integrin subunit alpha 6b)
- itga8 (integrin subunit alpha 8)
- itgav (integrin subunit alpha V)
- jupa (junction plakoglobin a)
- kcng4b (potassium voltage-gated channel modifier subfamily G member 4b)
- kitlga (kit ligand a)
- klf6a (KLF transcription factor 6a)
- kremen1 (kringle containing transmembrane protein 1)
- krt8 (keratin 8)
- leg1.1 (liver-enriched gene 1, tandem duplicate 1)
- leg1.2 (liver-enriched gene 1, tandem duplicate 2)
- lrp5 (low density lipoprotein receptor-related protein 5)
- lum (lumican)
- mmp14a (matrix metallopeptidase 14a (membrane-inserted))
- mmp14b (matrix metallopeptidase 14b (membrane-inserted))
- mmp15b (matrix metallopeptidase 15b)
- myo1b (myosin IB)
- myo5b (myosin VB)
- myo6b (myosin VIb)
- net1 (neuroepithelial cell transforming 1)
- notch2 (notch receptor 2)
- notch3 (notch receptor 3)
- otol1a (otolin 1a)
- pax2a (paired box 2a)
- pcsk5a (proprotein convertase subtilisin/kexin type 5a)
- pkp2 (plakophilin 2)
- plxnb2a.1 (plexin b2a, tandem duplicate 1)
- rbm24a (RNA binding motif protein 24a)
- rdh1 (retinol dehydrogenase 1)
- rpl5a (ribosomal protein L5a)
- s100s (S100 calcium binding protein S)
- sdc2 (syndecan 2)
- shbg (sex hormone-binding globulin)
- slc17a8 (solute carrier family 17 member 8)
- slc26a2 (solute carrier family 26 member 2)
- slc2a2 (solute carrier family 2 member 2)
- slco1d1 (solute carrier organic anion transporter family, member 1D1)
- st3gal7 (ST3 beta-galactoside alpha-2,3-sialyltransferase 7)
- tbx2b (T-box transcription factor 2b)
- tm4sf5 (transmembrane 4 L six family member 5)
- tmc2a (transmembrane channel-like 2a)
- tp63 (tumor protein p63)
- ttpa (tocopherol (alpha) transfer protein)
- vclb (vinculin b)
- wwtr1 (WW domain containing transcription regulator 1)
- yap1 (Yes1 associated transcriptional regulator)
